Organism: Homo sapiens
Source: Probes & Drugs

Targets (7):
- ADORA1 (adenosine A1 receptor): biochemical pActivity 5.89; cellular pActivity 5.28
- ADORA2A (adenosine A2a receptor): biochemical pActivity 5.36
- ADORA3 (adenosine A3 receptor): biochemical pActivity 5.32
- PDE4A (phosphodiesterase 4A): inhibitor; biochemical pActivity 7.64
- PDE4B (phosphodiesterase 4B): inhibitor; biochemical pActivity 7.89
- PDE4C (phosphodiesterase 4C): inhibitor; drug target
- PDE4D (phosphodiesterase 4D): inhibitor; biochemical pActivity 7.89

Compound: TOFIMILAST
